Gene set: entrainment of circadian clock by photoperiod
Species: Homo sapiens
Database: Harmonizome dataset GO Biological Process Annotations 2015
Description: The synchronization of a circadian rhythm to photoperiod, the intermittent cycle of light (day) and dark (night). (Gene Ontology, GO_0043153)
Link: http://amigo.geneontology.org/amigo/term/GO:0043153
Set type: biological process

Genes (18):
FBXL21P FBXL3 RBM4 PER1 PML PPP1CA CRY2 TP53 CRTC1 RBM4B CRY1 USP2 NR2F6 PPP1CB ID2 MTA1 PPP1CC BHLHE40
